PCNX1 (Homo sapiens): relations recorded in curated interaction databases

PCNX1 interacts with ACTA2 (BioGRID) [PMID 33961781]; AGR2 (BioGRID) [PMID 30575818]; EGFR (BioGRID) [PMID 28065597]; ETS1 (IntAct) [PMID 20195357]; KDM5B (BioGRID) [PMID 19336002]; NOP2 (IntAct/BioGRID) [PMID 30021884]; OCLN (BioGRID) [PMID 34079125]; POTEF (BioGRID) [PMID 33961781]; RECQL4 (BioGRID) [PMID 29229926]; RIGI (BioGRID) [PMID 32513696]; TOP3B (BioGRID) [PMID 35748872]; VIRMA (BioGRID) [PMID 29507755]; YTHDC1 (BioGRID) [PMID 34048709].